Pathway: dopa responsive dystonia pathway
Species: Homo sapiens
Database: Rat Genome Database Pathway Ontology annotations
Description: A condition resulting from alterations in the metabolism of tetrahydrobiopterin (BH4), an essential cofactor for the activity of many enzymes. Diet and supplements, such as administration of L-Dopa, may diminish the outcomes of the condition.
Identifier: PW:0002105
Synonyms: dopa responsive dystonia disease pathway
Parent terms: is a dystonia pathway
Evidence codes: EXP inferred from experiment

Genes annotated directly: EXP from SMPDB (8):
- AKR1B1 (aldo-keto reductase family 1 member B)
- CBR1 (carbonyl reductase 1)
- DHFR (dihydrofolate reductase)
- GCH1 (GTP cyclohydrolase 1)
- GCHFR (GTP cyclohydrolase I feedback regulator)
- PTS (6-pyruvoyltetrahydropterin synthase)
- QDPR (quinoid dihydropteridine reductase)
- SPR (sepiapterin reductase)
